Organism: Xenopus tropicalis
Source: Alliance of Genome Resources disease annotations
Evidence codes: IEA electronic annotation

Associated genes (1):
- adar (adenosine deaminase, RNA-specific): implicated via orthology, IEA based on ADAR (Hsa)

Disease: dyschromatosis symmetrica hereditaria
A pigmentation disease characterized by progressively pigmented and depigmented macules, often mixed in a reticulate pattern, concentrated on the dorsal extremities.
Identifier: DOID:0060257
Synonyms: DSH; DSH1; Dyschromatosis Symmetrica Hereditaria 1; Familial reticulate acropigmentation of Dohi; RAD; reticulate acropigmentation of Dohi
Parent terms: is a pigmentation disease
